microRNA set: cerebellar granule cell to Purkinje cell synapse (GO:0150048)
Species: Mus musculus
Database: miEAA, GO Annotations indirect mature

microRNAs (13):
mmu-miR-124-3p mmu-miR-181a-5p mmu-miR-24-3p mmu-miR-26a-5p mmu-miR-3071-5p mmu-miR-324-3p mmu-miR-327 mmu-miR-340-5p mmu-miR-34b-5p mmu-miR-425-5p mmu-miR-539-5p mmu-miR-706 mmu-miR-758-3p
